# regulation of fungal-type cell wall biogenesis

Organism: Saccharomyces cerevisiae S288C
Source: Gene Ontology annotations
Aspect: biological process
Evidence codes: IGI genetic interaction; IMP mutant phenotype

Any process that modulates the process in which a cell wall is synthesized, aggregates, and bonds together. The fungal-type cell wall contains beta-glucan and may contain chitin.

Genes annotated directly (1):
- SMI1 (Smi1p): involved in, IGI with CWH43 PMID:10206705; IMP PMID:10206705

Identifier: GO:0032995
Parent terms: is a regulation of cellular component biogenesis; is a regulation of cell wall organization or biogenesis
Regulates: regulates fungal-type cell wall biogenesis
